Organism: Homo sapiens
Source: ChEA3 tissue library, brain
Content: genes co-expressed with the factor in samples of this tissue

Co-expressed genes (300):
PECAM1, CDH5, CD93, ECSCR, CCL14, CLEC14A, EFEMP1, SRGN, HHEX, APOL3, TIE1, PEAR1, BMP6, ENG, ACVRL1, EDN1, MPZL2, IFI27, GIMAP6, THBS1, ROBO4, VWF, CCN2, EPSTI1, PRKCH,
OASL, CARD16, THBD, ADGRF5, TGFBR2, MYCT1, GNGT2, ERG, CTSZ, TNFSF18, CRIM1, HCLS1, CD34, PTPRB, ACSL5, CAVIN2, ARHGDIB, ITPR3, MCAM, MBNL1, HLA-V, AFAP1L1, GIMAP4, XAF1, HHIP,
PLXND1, GATA2, MMRN2, STOM, BMX, ABI3, OAS2, ESM1, ITM2A, KDR, EPAS1, FLNB, SH3TC1, RNF213, CASP12, TXNDC5, SZT2, TRIM25, DENND3, GIMAP8, LMO7, LST1, SAMHD1, TLR4, ARHGEF28,
CFLAR, TGM2, ESAM, BCL6B, SLC22A8, AL589743.1, GIPC3, TBC1D8, GRAP, TSPYL2, NPIPB5, ITGA5, FZD4, BDP1, AL596220.1, EPB41L2, SGK1, CHD5, RP11-216M21.1, TRANK1, RP1-130L23.1, CASP1, CASP4, MICAL2, FAM43A,
JAKMIP3, TMEM82, TINAGL1, ANKRD30BL, CCRL2, NEK7, KRTAP5-1, MMP1, LAMA4, MYH9, ACOT11, GOLGA8A, ETS1, CLEC2B, PCNT, SOX18, PVR, CSF2RB, CIT, BST2, MUC6, EGFL7, ADGRG6, CCN1, CACNA1C,
TBX18, DYSF, HLA-F, APLN, EMCN, CAV2, PALMD, CD109, FAM153B, IMPDH1P11, FGD5, SLCO2A1, ARHGAP29, CMAHP, KLF2, MAGI2, DGKA, SPTLC3, ZDHHC11B, PGF, MFAP1P1, DHRS2, CD59, RP11-652G5.2, SPTBN4,
SPI1, KYNU, FBXO15, CACNA1B, DUSP5, INHBA, MSN, TNRC18P1, ELK3, IGFBP7, ALS2CL, ANKRD24, FLT1, MYOF, RP11-1212A22.1, MTUS2, SERPINB6, DNAH1, NPAS2, DLGAP2, IL4R, DAB2, CAVIN1, WDFY4, MYO9B,
ATP8B1, IFI44, OAS3, IFI16, KCNE4, PPIP5K1, SLC22A24, LAMB1, AC018442.1, GPS2P2, JADE2, SBF1P1, TEK, PIEZO1, SNX18P4, NTN4, ANGPTL4, FAM153A, RP13-36G14.3, PLEC, USP17L2, SNX18P8, KCNT1, ANKRD1, ATXN3,
AC068279.3, ICAM2, YJEFN3, AC026369.1, UNC80, PKD1P5, MCFD2, SHFL, CLIC4, AC000078.5, JCAD, ERAP2, HYDIN2, CCPG1, HERC6, SYT15, PDGFB, RP11-536C10.3, TIGD1, SMG1, PLOD2, RP11-350J20.9, SLFN11, CCDC125, ADAM32,
USP17L11, DIPK2B, HSF4, ANXA11, TAP2, ARHGEF1, CSMD1, PNPLA7, CCDC57, TRPV2, PLSCR4, SQOR, LY6E, C4orf50, ATP9B, RASAL3, ABCC5, TACC1, USP17L24, USP17L25, USP17L26, HCG4P7, MICAL3, CCDC144BP, KIFC3,
CAV1, CFAP69, TRIM9, ECE1, PAPSS2, FKBP1A, PPFIBP1, SULT1B1, ANPEP, GBP2, HCK, DOCK9, FAM241A, FAM228B, RRBP1, CH17-472G23.4, IFIT3, DNAJC10, AHNAK, HERC5, TMEM204, CYP46A1, TMBIM1, PTPRK, MECOM,
TRBC2, AL023806.1, NCOR2, LRRK1, PARP10, VIPR1, COL24A1, ZNF469, NEDD4, SERPINE1, OGFR, CYB5R4, PTGER4, PCDH1, NFAT5, SEMA3F, TTN, MROH1, CD163, NCF4, AP000438.4, RIOK3P1, IL6ST, QSOX1, KLF6

Transcription factor: FLI1 (Fli-1 proto-oncogene, ETS transcription factor)
